# regulation of protein stability

Organism: Canis lupus familiaris
Source: Gene Ontology annotations
Aspect: biological process
Evidence codes: IBA biological aspect of ancestor; IEA electronic annotation; ISS sequence or structural similarity

Any process that affects the structure and integrity of a protein, altering the likelihood of its degradation or aggregation.

Genes annotated directly (3):
- CASP3 (caspase 3): involved in, IEA; ISS
- PTEN (phosphatase and tensin homolog): involved in, ISS; IEA
- DSG3 (desmoglein 3): involved in, IEA; ISS

Genes annotated directly: involved in, IBA (37):
- USP50 (ubiquitin specific peptidase 50)
- USP34 (ubiquitin specific peptidase 34)
- USP1 (ubiquitin specific peptidase 1)
- LOC119878915 (ubiquitin carboxyl-terminal hydrolase 17-like protein 6)
- USP13 (ubiquitin specific peptidase 13)
- USP12 (ubiquitin specific peptidase 12)
- A0A8I3NBQ5
- USP10 (ubiquitin specific peptidase 10)
- USP21 (ubiquitin specific peptidase 21)
- LOC119869165 (ubiquitin carboxyl-terminal hydrolase 17-like protein 6)
- USP18 (ubiquitin specific peptidase 18)
- USP47 (ubiquitin specific peptidase 47)
- USP37 (ubiquitin specific peptidase 37)
- USP5 (ubiquitin specific peptidase 5)
- USP26 (ubiquitin specific peptidase 26)
- LOC119877067 (ubiquitin carboxyl-terminal hydrolase 17-like protein 6)
- USP20 (ubiquitin specific peptidase 20)
- USP28 (ubiquitin specific peptidase 28)
- USP31 (ubiquitin specific peptidase 31)
- LOC119869187 (ubiquitin carboxyl-terminal hydrolase 17-like protein 6)
- USP44 (ubiquitin specific peptidase 44)
- USP32 (ubiquitin specific peptidase 32)
- USP43 (ubiquitin specific peptidase 43)
- USP15 (ubiquitin specific peptidase 15)
- USP49 (ubiquitin specific peptidase 49)
- USP35 (ubiquitin specific peptidase 35)
- USP11 (ubiquitin specific peptidase 11)
- LOC119874734 (ubiquitin carboxyl-terminal hydrolase 17-like protein 6)
- USP16 (ubiquitin specific peptidase 16)
- USP40 (ubiquitin specific peptidase 40)
- USP38 (ubiquitin specific peptidase 38)
- USP25 (ubiquitin specific peptidase 25)
- USP30 (ubiquitin specific peptidase 30)
- LOC119868881 (ubiquitin carboxyl-terminal hydrolase 17-like protein 6)
- LOC119878383 (ubiquitin carboxyl-terminal hydrolase 17-like protein 6)
- LOC119878356 (ubiquitin carboxyl-terminal hydrolase 17-like protein 6)
- LOC119878700 (ubiquitin carboxyl-terminal hydrolase 17-like protein 6)

Genes annotated directly: involved in, IEA (38):
- APOA2 (apolipoprotein A2)
- APTX (aprataxin)
- B4GALT5 (beta-1,4-galactosyltransferase 5)
- BAG6 (BAG cochaperone 6)
- CCAR2 (cell cycle and apoptosis regulator 2)
- CDKN2AIP (CDKN2A interacting protein)
- CTSA (cathepsin A)
- DACT1 (dishevelled binding antagonist of beta catenin 1)
- DAD1 (defender against cell death 1)
- DDI2 (DNA damage inducible 1 homolog 2)
- DDRGK1 (DDRGK domain containing 1)
- FAM107A (family with sequence similarity 107 member A)
- FBXO4 (F-box protein 4)
- FBXO7 (F-box protein 7)
- GET4 (guided entry of tail-anchored proteins factor 4)
- GGA3 (golgi associated, gamma adaptin ear containing, ARF binding protein 3)
- GNL3L (G protein nucleolar 3 like)
- HDAC3 (histone deacetylase 3)
- HDAC6 (histone deacetylase 6)
- HDAC8 (histone deacetylase 8)
- INSC (INSC spindle orientation adaptor protein)
- LRRK2 (leucine rich repeat kinase 2)
- LSS (lanosterol synthase)
- MOSMO (modulator of smoothened)
- MUL1 (mitochondrial E3 ubiquitin protein ligase 1)
- NEDD4L (NEDD4 like E3 ubiquitin protein ligase)
- PIN1 (peptidylprolyl cis/trans isomerase, NIMA-interacting 1)
- PRKN (parkin RBR E3 ubiquitin protein ligase)
- PYCARD (PYD and CARD domain containing)
- RNF128 (ring finger protein 128)
- SIAH3 (siah E3 ubiquitin protein ligase family member 3)
- STUB1 (STIP1 homology and U-box containing protein 1)
- TARDBP (TAR DNA binding protein)
- TERT (telomerase reverse transcriptase)
- TMEM183A (transmembrane protein 183A)
- UBL4A (ubiquitin like 4A)
- USP7 (ubiquitin specific peptidase 7)
- VPS35 (VPS35 retromer complex component)

Genes annotated directly: involved in, IBA; IEA (6):
DDI1 TRIM24 USP19 USP36 USP4 USP8

Further genes annotated to more specific terms (124):
GET1, CBX4, CCT4, NOP53, PDCD10, NCLN, HSP90AA1, CRYAA, PRNP, SYVN1, FBXL3, CDC37, NAA30, TMEM88, NR1D1, TRIM21, DVL1, OTUD3, ATM, CBL, PAQR4, DAZAP2, A0A8I3NHK3, APOA1, A0A8I3MUC0,
AFM, LAMP1, KLF1, CTSH, PEX2, EPHA4, DSP, SOX17, CARD8, HSP90AB1, STX12, HCFC1, CCT3, MSX1, PPP1R10, COA8, CCDC88C, TCP1, CLU, TELO2, UTP25, BAG3, D2HGDH, FYRD1, CALR,
PHB1, BAG2, SNCA, PEX19, MT-III, AHSP, RAB21, CRTAP, PER3, CFP, HYPK, RASSF2, TMC8, A0A8I3MH27, SIRT6, CCT5, SOX4, MYLIP, HIP1, CDC37L1, EP300, PINK1, MTMR9, PEX6, WFS1,
BAG5, NLK, GTPBP4, RAD23A, SMAD7, COG3, SAXO1, KDM8, COG7, GNAQ, PIM2, RTN4, TAF9B, AAK1, ATP1B1, TSC1, DNLZ, A0A8I3PZH8, CCT6A, SENP2, SEC16A, DSG1, CRYAB, RPL23, GAPDH,
GPS1, TRIM44, STK4, TMC6, CDK7, MARCHF7, GLMP, CAMLG, TNIP2, CHEK2, BAG1, MDM4, HTT, HIP1R, UBE2B, SPPL2C, WDR81, P3H1, CSN3, EGLN3, PLPP3, CCNH, STXBP4, A0A8I3MWT2

Identifier: GO:0031647
Parent terms: is a regulation of biological quality
Child terms with annotated genes: protein destabilization (23); protein stabilization (115)
